Transcription factor: PKNOX1 (PBX/knotted 1 homeobox 1)
Species: Homo sapiens
Database: ChEA3 tissue library, lung
Content: genes co-expressed with the factor in samples of this tissue

Co-expressed genes (300):
LRRC2, PCDHGA6, NANOG, SLC52A1, C2orf92, PRDM7, ZNF568, CYP4F8, CHST12, DISP2, SLC26A8, BBIP1, ZNF850, ZNF549, ZNF793, KIR3DX1, SLC2A5, FLJ42102, ARSG, CA5A, HAMP, CTRC, MYT1L, CORIN, AF111168.1,
NLRP12, ZNF785, SIGLEC8, IGHVII-30-43, ZNF225, RIMS2, TRIM73, A1BG, CERS5, AS3MT, HINFP, ZNF99, CFAP92, ACSM2B, SMIM31, ZNF844, TRPM1, SOX6, TSLIG3C, PDE6A, ZNF716, FRRS1L, CTD-2521M24.4, TRABD2A, HYKK,
MOV10L1, ZNF791, ZSCAN22, ACSL6, ZNF674, TCAF2, XKR4, RASL10B, SRARP, POU5F1B, ZNF383, APBA3, TRPM3, OR7D2, SLC25A33, TCF23, MS4A10, UNC45B, ATP1A4, MED17, ZNF506, YWHAQP5, AC156455.2, RP5-1000K24.2, ZIM3,
RPS6KA5, KIF6, ZNF665, ZNF90, WNT9B, ZNF677, SYT5, FRMD1, FAM221A, NPFFR1, ZNF713, ZDHHC24, ZNF556, RP11-455G16.1, ZNF273, MPP4, CTC-281F24.3, ZBTB8B, TPTE2P2, GVQW1, ASPA, ARL10, DRAXIN, ZNF124, THAP6,
RP11-169L17.3, ELMOD1, ZNF788P, RP11-111M22.2, CTD-2554C21.2, PRR19, RP11-1016B18.1, TYRO3, GABPB2, ZNF766, ZNF567, ANKLE1, DHODH, HECW1, SLC7A14, MORN3, TMEM266, RNFT2, PCDH11Y, FLT3LG, ABRAXAS1, SLC15A1, SLC51A, ABHD18, TRHDE,
STRC, LLNLF-191E4.2, DNM1P46, NOS1, METTL2B, SLC24A2, AP1M1, TFAP4, ATP6V0A2, CSMD3, SMIM8, LYRM7, RP11-226E21.4, VWA5B1, CATSPERG, MGAT4C, RPS6P20, CYP20A1, ZNF200, RASGRP3, RP11-231P20.2, SACK1F, MTAP, CTD-2651B20.5, PPP5D1P,
ZKSCAN3, ZNF169, AL136097.1, SLC27A5, MTO1, GPR155, ZNF430, AC093642.5, KCTD19, RGMA, CFL1P1, LRRC57, KCNA7, HRH4, ACSF3, BCAS4, TMPRSS11BNL, ZNF385C, TTPA, SLC19A4P, RP5-961K14.2, TLCD2, CMB9-22P13.1, PLEKHD1, SLC13A5,
GRM7, PSPN, ZNF8, SSTR2, FUT1, KIAA2012, UNC13C, EIF4E, C15orf40, AL353898.1, CDH7, RP11-586D19.1, NNT, RP11-58E21.1, CCDC30, PIGP, GOLGA8R, PLA2G4D, FOXL2NB, PCSK7, TM2D3, AC110926.4, ZNF595, ANAPC16, ATP1B4,
LINC00933, ZNF826P, C4orf36, WHAMM, CYB5R5, CRX, MYO15A, ZNF396, FAM227B, RP11-307A17.2, STOML1, GABRG3, CHRNA7, TCEANC2, CLEC3A, SEC14L6, ZNF667, UBQLN1P1, ALDH1L1, ZBTB3, XXYAC-YR12DB5.1, ORAI2, BNIP3P28, OLA1P3, ZNF382,
SLC36A3, GEMIN6, C5AR2, MRPS17P1, ZNF250, C2orf81, RNF115, ZNF519, NIBAN3, RFTN2, ADGRD2, GALR1, SLC24A4, FBXO25, SLC35E3, AC005609.2, SAG, RP5-859M6.1, ZNF527, INPP5B, KCNG4, KCNB1, OLA1P2, CIBAR1P2, HELB,
LRRTM4, TBC1D27P, ADH4, PLA2G2C, FAM227A, SLC30A4, RP11-192H23.4, CH17-223I5.7, ZFP14, LIN28A, NKAP, CRYBB2P1, TIPE3, TAF8, PDE12, CCDC90B, CALN1, COX18, LRRC49, ZNF738, LRRD1, SPATA21, EYS, TMEM236, CH17-223I5.10,
RP11-809N15.3, TRIM60P9Y, NAALADL2, MCF2L2, GS1-466O4.5, SULT2A1, CFAP97D1, AGO3, CHRM5, ZFPM2, HUNK, SPATA6L, NTAN1, ZNF345, PRAMEF28P, ST3GAL2, TSSC2, KIN, NMNAT1, ACBD7, PSMD9, ZBTB8A, SPRYD4, SNX29P2, PCDHA9
